Organism: Homo sapiens
Source: DisGeNET, all sources
Class: Finding

Score 0.1 to 0.3 (27):
C1QA, C1R, CALR, FLI1, HBB, CFH, CFI, IRAK1, JAK2, CD46, MPL, MYC, PLEC, RB1, RHAG, RPS14, SPP1, STAT4, TP53, SLC7A7, SLC25A13, CHEK2, ACAD9, TET2, PNPLA2,
USB1, HELLPAR

Disease: Increased lactate dehydrogenase activity
UMLS: C4477095
